# Glycine

Organism: Homo sapiens
Source: Enrichr library Metabolomics Workbench Metabolites 2022
Set type: enzymes and proteins linked to a metabolite
Resource: https://www.metabolomicsworkbench.org/

Genes (20):
AGXT2, ALAS1, ALAS2, AMT, ANPEP, BAAT, DAO, DLD, GART, GATM, GCAT, GCSH, GLDC, GLYAT, GNMT, GSS, PIPOX, SARDH, SHMT1, SHMT2
